microRNA set: hematopoietic stem cell migration (GO:0035701)
Species: Mus musculus
Database: miEAA, GO Annotations indirect mature

microRNAs (19):
- mmu-miR-129-5p
- mmu-miR-149-5p
- mmu-miR-150-5p
- mmu-miR-15a-5p
- mmu-miR-15b-5p
- mmu-miR-16-5p
- mmu-miR-1907
- mmu-miR-193b-3p
- mmu-miR-195a-5p
- mmu-miR-221-3p
- mmu-miR-222-3p
- mmu-miR-3093-5p
- mmu-miR-3102-3p
- mmu-miR-322-5p
- mmu-miR-374b-5p
- mmu-miR-497a-5p
- mmu-miR-654-3p
- mmu-miR-7b-5p
- mmu-miR-9-5p
